Organism: Mus musculus
Source: Gene Ontology annotations
Aspect: biological process
Evidence codes: IBA biological aspect of ancestor; IEA electronic annotation; ISO sequence orthology; ISS sequence or structural similarity; TAS traceable author statement

Genes annotated directly (4):
- Cbs (cystathionine beta-synthase): involved in, IEA; ISO
- Cdo1 (cysteine dioxygenase 1, cytosolic): acts upstream of or within, TAS PMID:11602353 | involved in, IBA; ISO; IEA
- Csad (cysteine sulfinic acid decarboxylase): acts upstream of or within, TAS PMID:11997111 | involved in, ISS; ISO; IEA
- Agxt (alanine-glyoxylate aminotransferase): involved in, IEA; ISO

GO term: L-cysteine catabolic process
The chemical reactions and pathways resulting in the breakdown of L-cysteine.
Identifier: GO:0019448
Synonyms: L-cysteine breakdown; L-cysteine catabolism; L-cysteine degradation
Parent terms: is a sulfur amino acid catabolic process; is a amino acid catabolic process; is a proteinogenic amino acid catabolic process
